Transcription factor: SIX2 (SIX homeobox 2)
Species: Homo sapiens
Database: ChEA3 tissue library, prostate
Content: genes co-expressed with the factor in samples of this tissue

Co-expressed genes (300):
ESPNL TMEM81 ASPRV1 ADGRF3 RP11-694I15.7 PJVK RFX8 SNORC FTOP1 CLEC4F OXER1 LYG1 CCR3 AC006011.4 UCN FAHD2CP MATN3 CXCR2P1 GJC2 ECEL1 XXCOS-LUCA11.5 M1AP CIMIP2C AC093162.5 CCRL2
GPR55 ANKRD53 RPSAP18 RP11-111H13.1 POMC OR7E91P NLRC4 VAX2 HOXD4 CDK15 HOXD1 NONOP2 KCNK2 HOXD3 TACR1 ABCG5 NDUFAF4P3 DOK1 CATSPERE SLC23A3 TNFAIP6 KLHDC8A RP11-724O16.1 RP11-488L18.3 MAP10
AC097359.2 NRADDP ICOS ERFE SNTG2 UBE2FP1 SNX25P1 RP13-512J5.1 RP11-401N16.2 ARHGEF33 AL513523.1 AL513523.2 MAP3K19 HYAL1 KRT8P15 DRC1 SLC6A1 AC008074.5 TMEM198 RBM44 SLAMF1 CRYBA2 RPL15P3 FCF1P2 RP11-562I5.1
FCRLA OR2W3 MFSD2B MTND5P25 GCKR CCR5 CYS1 FMO3 AC013264.1 DNAJC19P5 ZPBP2 HMGB1P31 HMGB1P3 MRPS18AP1 COLQ MED28P3 ZNF501 CCR2 DUSP5P1 AXDND1 RUFY4 GPR75-ASB3 NHLH1 FCRLB FAM78B
RP11-565J7.1 TMEM37 MIX23P3 CAMKMT FASLG AC108463.2 ACVR1C AC006461.2 RP11-348H3.2 AC105402.3 MPZ OR2L13 RP11-365O16.5 ZMYND10 CROCC2 VIT AC109829.1 RP11-29H23.6 TMEM169 RP11-290P14.2 AC016700.6 CPO LCE5A TNN CTD-2248H3.1
RPL18AP7 PRLH PFN4 IL18RAP MTATP6P26 CCR1 ZCWPW2 CMTM8 NXPH2 KLHDC8B INKA1 SPMIP3 RGS18 AC110299.5 CD207 DCLK3 AP000705.8 AC105402.2 ZAP70 FAM228A SPINK8 MTCO1P17 RP11-456P18.2 SLC22A14 RP11-195C7.3
RP11-690I21.1 AC125238.3 ECEL1P2 RPSAP22 RPL23AP36 TTC32 CHCHD2P5 CD247 C1orf105 DMRTC2 AC006994.3 CX3CR1 ASS1P2 CNRIP1 FUCA1P1 MTND5P27 RP11-349N19.2 SPATA31H1 MTND4P23 HSD17B7P1 HAPLN2 AC013267.1 MTATP6P17 MTATP6P16 RDH8
AC011742.3 SYN2 RP11-585F1.6 PLB1 RP11-739N20.3 AC097523.1 RP11-562I5.2 EMX1 CFAP65 AC073415.2 AC094019.4 RP11-395P16.1 TPMTP2 AC121251.1 CTA-215D11.4 RP11-565P22.6 RP11-287D1.3 AC009336.19 HMGB1P27 MTCO1P21 AGPS-DT COL5A2 PDCL3P6 MTND3P2 SH2D1B
RXRG MTCO2P16 AC007279.2 ST3GAL5 TSNAX-DISC1 AC090958.1 FBLN7 WDSUB1 PHB1P11 MTND5P35 ARPC3P2 MTND5P24 AC074117.13 AC140076.1 AC064836.3 DPPA2P2 RPSAP16 RPL39P18 HNRNPA1P59 SMARCE1P6 CTLA4 TMEM89 RP11-479F13.1 ERICH2 SCN5A
IHH AC073410.1 RPSAP26 MORN2 GPR45 RP11-426K3.1 TRIM67 DUTP6 AC092798.2 GPA33 FAM194C C2orf15 RP4-612B18.3 RP11-474G23.1 POLHP1 CCR9 COX6CP14 IQCF1 MCEE AC090958.5 ADCY10 C2orf42 RPL23AP24 CTA-253N17.1 EEF1B2P7
MTCO3P17 RMDN2 MTCO2P17 CIB4 CHN1 ABCG8 AC009303.3 LYG2 CRACDL OTX1 RDH14 AC017028.1 CHRND AC009060.2 PP2D1 PPP2R2DP1 RP11-1029M24.4 PGAM1P4 CATSPERT MKRN2OS CACNA1E RPL37A RP11-586E1.1 ENO1P1 NTSR2
VSX1 AC005517.3 MTCO3P43 RP5-1087E8.2 HLX MTND4P26 LEFTY1 BOLA2P2 BTNL10P NAA80 ATP5MC2P3 PCGF1 MTND5P8 CHRNA1 AKR7A2P1 RPS7P10 MTND3P17 CDKL4 LGR6 ZFAND2B NECAP1P2 FKBP1B CNPPD1 METAP1D SERTAD4
